GO term: mitotic checkpoint complex
Species: Gallus gallus
Database: Gene Ontology annotations
Description: A multiprotein complex that functions as a mitotic checkpoint inhibitor of the anaphase-promoting complex/cyclosome (APC/C). In budding yeast this complex consists of Mad2p, Mad3p, Bub3p and Cdc20p, and in mammalian cells it consists of MAD2, BUBR1, BUB3, and CDC20.
Identifier: GO:0033597
Synonyms: MCC
Parent terms: is a nuclear protein-containing complex
Aspect: cellular component
Evidence codes: IEA electronic annotation

Genes annotated directly (2):
- BUB1B (BUB1 mitotic checkpoint serine/threonine kinase B): part of, IEA
- MAD2L1 (mitotic arrest deficient 2 like 1): part of, IEA
